coenzyme A metabolic process
Homo sapiens, Harmonizome dataset GO Biological Process Annotations 2025

The chemical reactions and pathways involving coenzyme A, 3'-phosphoadenosine-(5')diphospho(4')pantatheine, an acyl carrier in many acylation and acyl-transfer reactions in which the intermediate is a thiol ester. (Gene Ontology, GO_0015936)

Link: http://amigo.geneontology.org/amigo/term/GO:0015936
Set type: biological process
Association: gene-biological process associations from curated gene annotations
Measurement: association by literature curation

Genes (15):
ACLY ACOT7 COASY CROT DCAKD NUDT19 NUDT7 NUDT8 PANK1 PANK2 PANK3 PANK4 PPCDC PPCS SOAT1
